GO term: ITP diphosphatase activity
Species: Sus scrofa
Database: Gene Ontology annotations
Description: Catalysis of the reaction: ITP + H2O = IMP + H+ + diphosphate.
Identifier: GO:0036220
Synonyms: inosine-5'-triphosphate pyrophosphohydrolase activity; ITP pyrophosphatase activity
Parent terms: is a nucleoside triphosphate diphosphatase activity
Aspect: molecular function
Evidence codes: IBA biological aspect of ancestor; IEA electronic annotation

Genes annotated directly (1):
- ITPA (inosine triphosphatase): enables, IEA; IBA
